Organism: Canis lupus familiaris
Source: Gene Ontology annotations
Aspect: cellular component
Evidence codes: IBA biological aspect of ancestor; IEA electronic annotation

Genes annotated directly (3):
- ASXL1 (ASXL transcriptional regulator 1): part of, IBA; IEA
- ASXL3 (ASXL transcriptional regulator 3): part of, IEA
- ASXL2 (ASXL transcriptional regulator 2): part of, IBA; IEA

GO term: PR-DUB complex
A multimeric protein complex that removes monoubiquitin from histone H2A. In Drosophila and mammals, the core of the complex is composed of Calypso/BAP1 and Asx/ASXL1, respectively.
Identifier: GO:0035517
Synonyms: Polycomb repressive deubiquitinase complex
Parent terms: is a PcG protein complex
